GO term: layer formation in cerebral cortex
Species: Macaca mulatta
Database: Gene Ontology annotations
Description: The detachment of cells from radial glial fibers at the appropriate time when they cease to migrate and form distinct layer in the cerebral cortex.
Identifier: GO:0021819
Parent terms: is a anatomical structure formation involved in morphogenesis; part of cerebral cortex radial glia-guided migration
Aspect: biological process
Evidence codes: IEA electronic annotation; ISS sequence or structural similarity

Genes annotated directly (3):
- ADGRG1 (adhesion G protein-coupled receptor G1): involved in, IEA; ISS
- DAB2IP (DAB2 interacting protein): involved in, IEA
- RELN (reelin): involved in, IEA
